Organism: Homo sapiens
Source: KEA3, Cheng.KSIN library
Content: kinase-substrate interactions compiled by Cheng and colleagues

Substrates (14):
CSRP3, FGR, GNA12, MTA1, NFATC4, OTUD7B, PDS5A, PRKACA, PRKCB, PRKD2, SOX10, TRIP10, UBE2L3, WDR45B

Kinase: PXK (PX domain containing serine/threonine kinase like)
